Compound: MMV006457
Species: Homo sapiens
Database: Probes & Drugs

Targets (15):
- TUBA1B (tubulin alpha 1b): biochemical pActivity 4.86
- TUBB4B (tubulin beta 4B class IVb): biochemical pActivity 4.86
- TUBB6 (tubulin beta 6 class V): biochemical pActivity 4.86
- TUBB4A (tubulin beta 4A class IVa): biochemical pActivity 4.86
- TUBB3 (tubulin beta 3 class III): biochemical pActivity 4.86
- TUBB8 (tubulin beta 8 class VIII): biochemical pActivity 4.86
- TUBB (tubulin beta class I): biochemical pActivity 4.86
- TUBA3C (tubulin alpha 3c): biochemical pActivity 4.86
- TUBA4A (tubulin alpha 4a): biochemical pActivity 4.86
- TUBB1 (tubulin beta 1 class VI): biochemical pActivity 4.86
- TUBA3E (tubulin alpha 3e): biochemical pActivity 4.86
- TUBA1C (tubulin alpha 1c): biochemical pActivity 4.86
- TUBA1A (tubulin alpha 1a): biochemical pActivity 4.86
- TUBB2B (tubulin beta 2B class IIb): biochemical pActivity 4.86
- TUBB2A (tubulin beta 2A class IIa): biochemical pActivity 4.86
